Organism: Sus scrofa
Source: Gene Ontology annotations
Aspect: molecular function
Evidence codes: IBA biological aspect of ancestor; IEA electronic annotation

Genes annotated directly (5):
- S100A4 (S100 calcium binding protein A4): enables, IBA; IEA
- HMGB2 (high mobility group box 2): enables, IEA
- S100A12 (S100 calcium binding protein A12): enables, IBA; IEA
- S100B (S100 calcium binding protein B): enables, IBA
- LOC110258323: enables, IBA

GO term: RAGE receptor binding
Binding to a RAGE receptor, the receptor for advanced glycation end-products.
Identifier: GO:0050786
Synonyms: advanced glycation end-product receptor binding
Parent terms: is a signaling receptor binding
